Organism: Danio rerio
Source: Alliance of Genome Resources disease annotations
Evidence codes: IEA electronic annotation

Associated genes (4):
- zgc:112052 (zgc:112052): implicated via orthology, IEA based on 1600014C10Rik (Mmu), C19orf12 (Hsa)
- si:ch211-260e23.7 (si:ch211-260e23.7): implicated via orthology, IEA based on 1600014C10Rik (Mmu), C19orf12 (Hsa)
- si:ch211-260e23.8 (si:ch211-260e23.8): implicated via orthology, IEA based on 1600014C10Rik (Mmu), C19orf12 (Hsa)
- zgc:101715 (zgc:101715): implicated via orthology, IEA based on 1600014C10Rik (Mmu), C19orf12 (Hsa), Nazo (Dme)

Disease: neurodegeneration with brain iron accumulation 4
A neurodegeneration with brain iron accumulation that has material basis in autosomal recessive inheritance of mutation in the C19orf12 gene on chromosome 19q12.
Identifier: DOID:0110738
Synonyms: MITOCHONDRIAL PROTEIN-ASSOCIATED NEURODEGENERATION; MPAN; NBIA4; NBIA due to C19orf12 mutation; neurodegeneration with brain iron accumulation due to C19orf12 mutation; neurodegeneration with brain iron accumulation type 4
Parent terms: is a autosomal recessive disease; is a neurodegeneration with brain iron accumulation
